# TG(18:1(9Z)/20:4(5Z,8Z,11Z,14Z)/18:3(9Z,12Z,15Z))

Organism: Homo sapiens
Source: Harmonizome dataset HMDB Metabolites of Enzymes
Set type: metabolite
Association: protein-metabolite associations by manual literature curation
Measurement: association by literature curation

Genes (34):
LIPC PNLIPRP2 DGAT1 PLB1 LIPA APOB CPT1A APOC3 MOGAT2 LPL APOA5 MTTP APOA1 LIPF DGAT2 MGLL LIPG PNPLA4 CES1 CPT2 APOA4 LIPE PNPLA3 PNLIP P4HB
CPT1B MOGAT3 CETP PNLIPRP1 MOGAT1 CEL SLC27A1 CD36 APOE

Link: http://www.hmdb.ca/metabolites/HMDB50094
